Organism: Homo sapiens
Source: Human Reference Atlas ASCT+B tables
Organ: allen brain

Gene markers (6):
LIPC, ONECUT1, SYT2, POU3F1, LINC00326, ENTREP1

Cell type: L5 extratelencephalic projecting glutamatergic cortical neuron, allen brain
